Organism: Rattus norvegicus
Source: Gene Ontology annotations
Aspect: biological process
Evidence codes: IBA biological aspect of ancestor; ISO sequence orthology; ISS sequence or structural similarity

Genes annotated directly (3):
- Opn1mw (opsin 1, medium wave sensitive): involved in, ISS; IBA; ISO
- Opn1sw (opsin 1, short wave sensitive): involved in, ISS; IBA; ISO
- Rho (rhodopsin): involved in, ISS; IBA; ISO

GO term: absorption of visible light
The reception of a (visible light) photon by a cell, visible light being defined as having a wavelength within the range 380-780 nm.
Identifier: GO:0016038
Parent terms: is a light absorption
